# White Blood Cell Count procedure

Organism: Homo sapiens
Source: Enrichr library DisGeNET
Set type: genes associated with a disease
Resource: https://www.disgenet.org

Genes (106):
ACKR1 ACKR2 ACVRL1 AHI1 AIM2 ARHGAP15 ARPC2 ARVCF ATAD2B ATXN1 BACH2 CANX CBX7 CCDC125 CCDC26 CCDC69 CCDC92 CD300LF CDH12 CDH23 CDK6 CDKN2A CDSN CHD7 CREB5
CSF1 CSF3R CXCL6 CXCR2 DNAH2 DOCK8 E2F2 EHD4 EML6 EPS15L1 FADS1 FAM53B FKBP5 FLT3 GABBR1 GC GCKR GFI1B GSDMA HECTD4 IFI16 IL17RA ITGAL JAML JAZF1-AS1
JMJD1C KLF3 LEPR LTA MAILR MARK4 MIR3936HG MPO MYO1G NFYA NLRP3 NOSTRIN NOXRED1 NPC1 OARD1 PAK2 PCGF3 PIGL PIK3R3 PLA2G4E-AS1 PLAUR PLCB1 PNKD PRTFDC1 PSMD3
PSORS1C1 PTPN22 PVT1 RAB37 RASA2 RBMS1 RERE RIN3 RREB1 SETD2 SFXN2 SH2B3 SLC22A4 SMG6 SPRED2 SSH2 STXBP6 TERT TNFRSF10C TNXB TRAP1 TRIM58 TTC28 UBE2E3 USP50
VMP1 VSIR VSTM4 WDR26 WHR1 ZBTB16
